# glycerol transmembrane transport

Organism: Xenopus tropicalis
Source: Gene Ontology annotations
Aspect: biological process
Evidence codes: IBA biological aspect of ancestor

The directed movement of glycerol across a membrane. Glycerol is 1,2,3-propanetriol, a sweet, hygroscopic, viscous liquid, widely distributed in nature as a constituent of many lipids.

Genes annotated directly: involved in, IBA (5):
- aqp10 (aquaporin 10)
- aqp3 (aquaporin 3 (Gill blood group))
- aqp7 (aquaporin 7)
- aqp9 (aquaporin 9)
- LOC100489930 (aquaporin-3)

Identifier: GO:0015793
Parent terms: is a polyol transmembrane transport; is a carbohydrate transmembrane transport
